brain small vessel disease 5 with osteoporosis
Rattus norvegicus, Rat Genome Database disease ontology annotations

A brain small vessel disease characterized by onset of neurologic symptoms in adulthood. Features include cognitive decline, psychiatric disturbances, osteoporosis with frequent fractures, and cerebral infarctions associated with brain imaging abnormalities, including lacunal infarcts, microbleeds, enlarged perivascular spaces, white matter abnormalities, and brain atrophy that has material basis in heterozygous mutation in the ARHGEF15 gene on chromosome 17p13.

Identifier: DOID:0061235
Synonyms: ARHGEF15-RELATED CONDITION; brain small vessel disease 5; BSVD5
Parent terms: is a autosomal dominant disease; is a brain small vessel disease
Evidence codes: ISO sequence orthology

Genes annotated directly (1):
- Arhgef15 (Rho guanine nucleotide exchange factor 15): ISO from OMIM; ISO from ClinVar PMID:25741868
